Disease: Myasthenic Syndromes, Congenital
Species: Homo sapiens
Database: DisGeNET, curated associations
UMLS: C0751882
Class: Disease or Syndrome

Associated genes (24):
- GFPT1 (glutamine--fructose-6-phosphate transaminase 1): score 0.70; CTD, GENOMICS_ENGLAND; 2 papers
- AGRN (agrin): score 0.65; CTD, GENOMICS_ENGLAND; 1 papers
- SCN4A (sodium voltage-gated channel alpha subunit 4): score 0.64; CTD, GENOMICS_ENGLAND; 1 papers
- SLC18A3 (solute carrier family 18 member A3): score 0.55; CTD, GENOMICS_ENGLAND; 1 papers
- SLC5A7 (solute carrier family 5 member 7): score 0.53; CTD, GENOMICS_ENGLAND; 1 papers
- CHRND (cholinergic receptor nicotinic delta subunit): score 0.52; CTD, GENOMICS_ENGLAND; 1 papers
- LRP4 (LDL receptor related protein 4): score 0.52; CTD, GENOMICS_ENGLAND; 1 papers
- ALG2 (ALG2 alpha-1,3/1,6-mannosyltransferase): score 0.52; CTD, GENOMICS_ENGLAND; 1 papers
- ALG14 (ALG14 UDP-N-acetylglucosaminyltransferase subunit): score 0.51; CTD, GENOMICS_ENGLAND; 1 papers
- RAPSN (receptor associated protein of the synapse): score 0.50; GENOMICS_ENGLAND; 2 papers
- COLQ (collagen like tail subunit of asymmetric acetylcholinesterase): score 0.50; GENOMICS_ENGLAND; 1 papers
- DOK7 (docking protein 7): score 0.50; GENOMICS_ENGLAND; 1 papers
- GMPPB (GDP-mannose pyrophosphorylase B): score 0.48; GENOMICS_ENGLAND; 1 papers
- VAMP1 (vesicle associated membrane protein 1): score 0.42; GENOMICS_ENGLAND; 1 papers
- DPAGT1 (dolichyl-phosphate N-acetylglucosaminephosphotransferase 1): score 0.39; CTD; 0 papers
- MUSK (muscle associated receptor tyrosine kinase): score 0.37; GENOMICS_ENGLAND; 1 papers
- COL13A1 (collagen type XIII alpha 1 chain): score 0.34; CTD; 0 papers
- PLEC (plectin): score 0.33; GENOMICS_ENGLAND; 1 papers
- LAMB2 (laminin subunit beta 2): score 0.32; GENOMICS_ENGLAND; 1 papers
- CHRNB1 (cholinergic receptor nicotinic beta 1 subunit): score 0.30; CTD; 0 papers
- CHRNG (cholinergic receptor nicotinic gamma subunit): score 0.30; CTD; 1 papers
- SNAP25 (synaptosome associated protein 25): score 0.30; CTD; 0 papers
- PREPL (prolyl endopeptidase like): score 0.30; CTD; 0 papers
- SYT2 (synaptotagmin 2): score 0.30; CTD; 0 papers
